type III intermediate filament
Mus musculus, Gene Ontology annotations

A type of intermediate filament, typically made up of one or more of the proteins vimentin, desmin, glial fibrillary acidic protein (GFAP), and peripherin. Unlike the keratins, the type III proteins can form both homo- and heteropolymeric IF filaments.

Identifier: GO:0045098
Parent terms: is a intermediate filament
Aspect: cellular component
Evidence codes: IBA biological aspect of ancestor; IDA direct assay; IEA electronic annotation; ISO sequence orthology; ISS sequence or structural similarity; TAS traceable author statement

Genes annotated directly (5):
- Des (desmin): located in, ISO
- Prph (peripherin): is active in, IBA | located in, IDA PMID:25113441; ISO
- Upp2 (uridine phosphorylase 2): located in, ISS; IEA; ISO
- Vim (vimentin): located in, TAS PMID:12177195
- Vmac (vimentin-type intermediate filament associated coiled-coil protein): is active in, IBA | located in, ISO
